# Liver (part 6 of 6)

Organism: Homo sapiens
Source: Enrichr library Jensen TISSUES
Set type: genes or proteins expressed in a tissue or cell type
Resource: http://tissues.jensenlab.org/

Genes, continued:
SLC36A1, MSH3, ZNF275, JMJD8, ANO6, ZNF841, IFNB1, GLMN, EEIG1, SSH3, RNF122, ZNF474, P4HB, KCNB1, EXOSC10, TK2, PALM3, TOMM5, REG4, DIO2, NDUFB8, CD28, SLC25A4, HTR1F, PAH,
ZNF79, SUDS3, EMC7, MRPS23, B3GNT5, AUTS2, LZTS1, AMOTL2, PDIA6, TMEM143, PMAIP1, FOCAD, AHR, ZNF570, GAMT, CYLD, PLK4, ACADSB, SNX24, DRC5, LETM1, PEX1, SLCO2B1, MZB1, GUSB,
SEMA4C, M6PR, B4GALNT3, APBB2, GRIA2, DOK2, GSTM1, SLC6A3, ABCA3, JAM3, TNFRSF6B, CHCHD1, SNCB, CBLL1, SHF, TNNT2, DDX31, PTOV1, ALPL, TAF4B, ALPI, CTDSP2, TOX, CAPN7, ADAMTS15,
APLNR, GNB5, CCT8, SLC12A2, NOP9, OCRL, PHTF1, PEX7, TCF20, HNRNPH3, CKS1B, CLVS1, SCIMP, RPN2, ZNF142, POLD2, SUGP1, SNX5, PVR, SYCP3, FAM81A, FAHD2A, UBE2V2, NTRK2, AVPR1A,
MOSPD2, CHUK, JAM2, GUCA2A, CMC1, WHAMM, AHDC1, ZNF740, SULT1A3, PNPLA2, EVX2, HEG1, LCE1D, SHC3, ECHS1, IPO9, ICE2, KAT6B, KDELR2, TMA7, LRRC40, STOML3, SEMA4A, FUT6, SKA2,
IL22RA1, NELL2, DQX1, H2AC1, PSMA1, CCL5, FOSL2, CYB561D2, DCTPP1, CTSV, SNAPC2, NFKBIE, KRT18, ZNF596, WNT8A, DNAH17, CPEB1, SLC35G1, RECQL, NBPF3, CBS, KCNJ5-AS1, SMCR8, SF3B6, PANK1,
STK11IP, TPRG1L, MAB21L3, TMEM214, SMC1A, METTL8, CFAP418, EMC6, UNC13B, TLE6, TPT1, ZNF341, MED28, CD209, PREP, EFCAB13, ARHGAP36, HEATR5B, MRPL39, TMEM130, SPINT1, GOLGA7B, CD244, CA5B, ANXA6,
KRT86, KIRREL1, ZBTB17, CC2D2A, ANKRD6, ERN1, DSTN, PCID2, TYSND1, NEUROG2, SPESP1, CNEP1R1, WDR6, CHD4, CFAP61, SH2D6, KIF7, TP53, MROH2A, SOBP, DCSTAMP, DNAAF11, ZNF80, MROH6, UBE2N,
RUSC1, GMPR, ERCC2, ACTL6A, RAB25, C1orf159, FAM162B, KRT24, VPS37A, KCNA1, NELL1, GNAT3, KRT32, KCTD11, LIX1L, LAGE3, LYPD5, TNS3, PLXDC2, GOLGA6B, THADA, TTC7A, IGF2BP1, PRR11, CYFIP1,
REPIN1, OSBPL8, DDX23, DAAM1, CCNB2, CDH11, PTH2, AOC3, CCDC68, PAGE4, TRAPPC11, CLIC6, TAS2R41, ERF, USP7, SRMS, AGRN, TMEM69, BTBD2, RSPO1, CFAP20, LRRN2, H2AC6, FUOM, ALK,
SGSM3, KHDC1, SLC25A42, LACC1, CIDEC, ZNF439, ITGA1, SLAMF1, GPR78, ZFP90, FBXL12, ITPA, PIK3R2, ARHGEF9, MMP7, RDH11, POU6F1, ARNT2, TUSC1, STX1B, FASTKD3, CDCA7L, RPS6KB2, EIF4A3, AKR1B15,
ANKRD22, TERF2, SBNO2, HPD, SAP30, LGALS9C, WWC1, CD84, ACSBG1, POP1, DAP, DSG4, TEPSIN, DHX9, EMILIN3, ZNF532, XRCC3, CD177, ARHGAP11B, TP53BP2, ZNF669, BSX, CFAP52, FAM153A, HSPBP1,
WFDC5, PRRT2, TMPRSS15, CMAS, SLC13A3, MBNL3, UBE3C, IPO8, ZNF576, ZNF143, STN1, ADSS2, SRSF10, SLC2A6, RABEPK, SSR3, ITGB2, CENPF, ERICH4, SBSPON, ZNF716, PPP6R2, NBPF15, RBM12, LNPEP,
WDR90, SLC25A24, GPAM, HRH3, GPX8, ALOX15, NOL6, ESR1, TOMM40, TBC1D20, APBA3, F2R, IGFBP5, NBPF20, RNF125, SNAPC3, TMPRSS9, APIP, COX14, PXT1, COX5A, ZMYM4, LPIN3, INPP4B, CXCL14,
TLX2, PMP22, TUBB1, CNOT10, ZNF155, GCLC, GATA1, FAAP24, VPS33A, DDTL, SMAD1, ZIM3, LINC01620, MEIS1, WNK1, RTN4IP1, NPRL2, ELF1, PITPNB, RBPMS, SLCO2A1, CDHR2, DNAAF6, NT5C3B, STEAP4,
TBKBP1, PCIF1, ARMCX1, WDR70, MXRA5, FAT2, PRDM10, HPS5, TMBIM1, RBP1, MORN3, CEACAM16, KIF5C, SNX9, CCR1, TMEM181, ZDHHC14, SYDE1, IMP4, ZNG1B, CETP, POU2F1, LGI4, PFKL, LRRC55,
TPST2, OTUD1, ALAS2, CSE1L, TMEM131L, TKT, DENND1C, RHBDF2, USH2A, SP4, NUP205, F9, EFCAB6, GBF1, PTPRN2, GSDME, IL1R1, HMGXB3, SLC35F3, MSL3, ZBTB40, ADORA2A, MAB21L4, COL15A1, ARRDC5,
NHLRC2, GAB4, AKIRIN2, LEP, SLC2A7, LMNTD2, GK2, LAPTM4A, LBX1, RXYLT1, ZNF33B, CISD2, UXT, BEX3, CSK, XPO7, REXO1, CUBN, EPHB3, TRA2A, TAOK3, C8orf48, LIN28B, LTB4R2, PTPN21,
KATNAL1, NUP58, SLC27A5, UTS2B, VSIG10, CNRIP1, PABPC5, RAB39B, KBTBD6, RANBP3, C10orf71, USF1, LIPC, SLC28A2, TRIM32, PCNT, ING2, EIF4G2, TGM2, TMEM63C, ZNF506, KLK10, TRIM58, COL6A3, CCDC14,
FAM120C, HNRNPU, SDS, TRIM22, IGSF21, ASF1A, VWA3B, TMPRSS11B, FRYL, BMP6, STX18, GPC1, CXXC4, CIMAP1A, MBNL2, DCAF12L1, ABHD1, CLSTN1, ZNF446, FAH, RPH3A, CDC23, COX4I1, ANKRD10, FABP12,
ZNF181, SIGLEC11, LAMA3, GLIS1, DLAT, GATD1, LGSN, SNRPD1, TAFAZZIN, YLPM1, SPTSSA, SERINC3, RHBDL1, NAA16, CXorf65, RAB3IP, SLC10A3, HS3ST3A1, ZNF580, CLEC16A, MORC3, OSTM1, RARRES1, RERE, PGBD1,
D6RHG8, KLKB1, LSM14B, CSNK2A2, IL1RN, DDX39A, SQOR, C1orf162, OAS1, TRIP12, IFIT5, ANXA8L1, GNAO1, NDUFA13, TRAF3IP2, KYAT1, TEKT1, RPP38-DT, COX16, NDUFA12, ABCA13, LRP10, TULP4, RFX7, RIIAD1,
MUTYH, ARL8A, KRT79, STK4, MBD3, TTR, LRRC45, SHISA2, ZC3HAV1, STX8, SDCBP, SETD3, TMA16, LCMT1, BAG5, LRRC15, FAM107B, RESP18, MED11, COPG2, NUDT22, TPD52L2, WDR74, PGRMC2, IGFBP2,
CDC7, CHCHD6, PGR, GNB1, LRIT3, RTP2, MAGEA11, SNRPC, TMEM60, FAM90A1, PTPRCAP, OR9A2, TUBG2, RSAD2, ZNF641, PTGIS, PIGO, CPNE9, ABCC11, TRIM38, ENPEP, NRDC, DCAF1, ZNF276, GGTLC3,
RHOF, R3HDM2, PNPLA8, ARMC6, LRP6, FKBP4, IGSF5, CDCA7, UCKL1, A1CF, LIPA, AMPH, NAB2, PACC1, ZNF507, GNA14, NLGN1, ZNF358, PREX1, ZIC3, ARL5B, A8MZ04, HPS1, IGSF9, COQ6,
AXDND1, GRID1, IBSP, ITGB7, ANKUB1, CD274, NEK10, CRACR2B, CLDN18, TFF1, CUEDC1, SIGLEC9, CENPS-CORT, MYL4, SMUG1, B3GLCT, ATF6B, ACAD11, CRISPLD1, SACK1H, LPCAT4, HDGFL3, SPARC, GEMIN5, ZNF618,
NTF4, TSPY10, RPL11, NIFK, SOX1, ABCC3, NUMB, PRMT9, SERPINE1, ZNF438, ROPN1L, PCNX4, OFD1, GPCPD1, TAF1L, VPS13D, FITM2, KCMF1, MBTD1, CLK4, CBX3, LIPE, SRD5A3, ZNF682, RAD51B,
THBS2, BHMT, JPH3, PALB2, AADACL2, MKNK2, SULT1B1, SPRYD4, DRAXIN, MED21, CFAP144, DNAJA2, TIMMDC1, PPP3R2, PRR15L, ZNF273, SMOX, RAB8A, SBF2, SNX13, S100A14, AP1G1, PRB4, MFAP2, IL18BP,
PYGL, CUL9, HAPLN3, SPAG16, NUDT13, DIAPH3, LRP2, SUOX, HOXD12, NOP16, ATL1, RIPK1, ENTREP2, SYVN1, DNAL4, TMEM120B, NCKAP5L, APOC2, NUP153, PEX11A, CCN4, GDPGP1, RTF1, EMX1, ARL2BP,
SAYSD1, KRT6B, CCDC154, PXYLP1, ARFGAP3, CEP162, BTBD6, SEC24C, SYT8, PPP1R3A, DPYSL2, RPUSD3, SNX29P2, ZNF713, GRB14, SPATA20, C22orf23, ATP6V1G2, NUFIP2, PCED1A, RUNX3, CACNA2D2, ZNF585A, SEMA7A, GNG7,
AKR1C3, PTPN18, DECR1, ARHGEF40, ADGRF3, AGR3, ADCY5, LOC389199, ZNF700, GNS, XAGE3, RERG, A4D251, RHBDF1, TCEAL8, RIOK2, MCC, ZNF223, HDX, TUB, C3orf70, VRK2, NR0B2, F5, KIF13A,
PCNP, ERC1, NDOR1, SIGLECL1, ABHD5, TSGA10, SAXO4, HDDC2, MARCHF9, IRAG1, HOXC8, CTSF, EP300, SSU72, ZNF629, ECHDC1, RALGAPB, GUF1, SMC2, PPIA, CATSPER2, SIPA1L1, ZNF141, ZNF738, PXN,
SLC9A1, NAF1, TMEM201, PRKCI, A-575C2, OR2AK2, RNPS1, MUC6, MRPL22, GALK2, H2BC26, TSSK6, KREMEN2, NBPF4, ZBED10P, NPNT, CAMTA2, GUCA2B, SIGMAR1, ATP13A4, ATP5IF1, OTOF, MBOAT7, IMMP1L, WASHC4,
MYBPH, RRM2B, N4BP2, SSTR4, COL10A1, SRSF3, TRIM54, KCNV2, LENEP, LOC152586, FIS1, RIC1, CDC5L, GALNT11, REEP3, C16orf46, SOX2, XRCC4, CD109, CTNS, UPF3B, NPIPA3, DSPP, RPA2, ENPP4,
NOCT, SH3BGRL3, MIOS, H2BC8, TMEM203, UROD, TEF, TNFRSF10C, ERGIC2, CD40LG, LGR6, DUS4L, MPI, WFDC3, ASAP2, H1-7, WNK2, PPP2R5A, SPATA31G1, NPEPL1, PDE6C, TMEM42, ATP5F1E, BZW1, SMC1B,
ZAR1L, CRACD, SLX1B, FABP3, LYL1, GALNT7, C2orf42, ACSL6, TDRD12, THAP12, RABEP2, NUP155, TARDBP, MSL1, WDR45, BAIAP3, PIP5K1B, BUD23, PUS3, LEMD2, TNFRSF10B, ATG101, SFMBT2, ATAD5, GLOD5,
MME, BICC1, SFXN1, XYLB, USP14, DOHH, WDTC1, ARVCF, MSN, CPSF4, HK2, NT5E, APTX, MCEE, USP1, CYLC2, SKIC8, KLHDC1, HSPB8, KAT6A, F2Z353, KRT83, TTYH2, EZH2, GUCA1B,
FMNL2, RNASEH2B, OTUD6A, TFAP2E, PIK3C2A, VPS26A, PTPN4, SGK2, ZBTB7C, EXOSC2, COG5, SGTB, SLC71A1, NQO1, ADM, NCALD, NPM1, POFUT3, ADGRG2, CCN5, TENT5A, C3orf62, CBR3, EVA1A, SLC30A4,
ECPAS, TRUB1, PI3, RRM1, MYCN, MAOB, DENND5B, COL1A2, ZNF677, C1orf185, DHRS13, ZCCHC3, TMEM18, SENP3, SFN, TRIM41, TRAPPC5, MKLN1, KIF23, RPAP2, MARS2, LARP6, CEMIP, ARHGEF6, RAB40C,
TPRKB, MAT1A, C2orf80, KIF12, OS9, SMARCE1, SVBP, PPT1, RNASE3, CRYAA, ASB9, DKFZP779J2370, ALKBH1, SMNDC1, PAQR3, RNF7, STK16, DBI, KATNB1, MTRF1L, SERPINB8, DARS1, IRX3, ARSG, ADCY3,
NUS1, LRRC43, SEC24B, KIF26B, NMB, PTPRS, TUT1, EDC4, KMT5C, SRP9, ECI2, FAM43A, NEUROD1, PACS2, ASGR2, SIX5, AGO1, SRSF7, EIF2AK4, SEMA4D, POLN, SIN3B, RPLP0, HPGD, TERF1,
SERPINB5, RAB6C, TMC4, BIVM, SLITRK2, SELENOS, TOP2A, C17orf75, C1orf74, PGA3, LIN54, DCAF4L2, ARHGEF11, CETN1, DAGLB, CACNA1S, NOL4, ACTR1A, ACIN1, MYL3, KIAA1549, RSPO2, SLC39A7, B3GALT5-AS1, PRTG,
RCOR1, ZBTB7B, RAB30, MBP, MAOA, RUNX1, KRT10, PRKAA2, BUB1, MDH1, TRA2B, FLJ20373, CNN3, LY75-CD302, CCP110, TPX2, GDPD4, SOCS5, GPR132, ASH1L, METTL1, MLPH, TMEM106A, FMO1, ZNF652,
TAB1, HNRNPUL1, OTULINL, BBS10, AKTIP, CHAF1A, MRPL57, COTL1, OCIAD1, LCN8, FAM86B1, PACRGL, CYFIP2, TBC1D8B, SIK2, ULBP1, LTBP3, ZDHHC4, CHST15, ZNF331, RASA4B, CHPF2, PSPC1, TGFBI, DEXI,
SH3PXD2A, H7C1X1, ATRN, RGS16, LRRC9, TUBGCP5, IFI44L, PTPN22, TMEM17, GPR139, PMS1, ELOVL2, AURKC, RHAG, BTN2A1, FOXD4L1, CALHM2, NMT1, ARF4, GIP, FBN2, THEMIS, NFRKB, LRRC63, SEMA3G,
GRM3, HOXB3, KAZN, HAUS8, HINFP, SPTLC1, SEC61G, IP6K2, POLR3F, ZNF302, UGT2B15, LYRM7, BCL2L2, BAP1, MMP10, PRICKLE4, COA3, ABCA12, MDFIC, STAT1, SMAD3, BCCIP, ARRDC1, COL5A2, DPH3,
CRKL, CCDC185, ELOC, UTP3, TMEM213, CIROZ, GUK1, FRRS1, HACD3, FAM27C, FRMPD1, DGKE, CTDSP1, RB1CC1, PPP2R2C, PMM2, FERRY3, RIPOR1, MCOLN2, PDE4D, EGR2, ALDH1A1, TKFC, USP53, SHLD2,
TCF4, AEBP2, C1orf105, LTV1, GNPDA2, CPLANE1, KPLCE, CMC4, NLRP5, PPP1R10, LCP1, ADRB2, GLYATL1, ATP6V1D, LMNTD1, CARD8, HYAL4, ZNF362, CIAO2B, KLHL6, WNT3A, LRCH4, SCN9A, PARP8, JUND,
FRMD8, VWA8, GRPR, MMRN2, SPATA16, PZP, ETNPPL, JAK2, CYTH3, KLF5, MTHFD1, MAGED1, SPATA31F1, PRKRA, TMEM184A, TVP23C, EGR1, H3C1, TADA2A, IQCB1, MED13L, MRAP, PRPF38A, PEF1, BTG3,
MEOX2, PLOD2, CYB5R5, MLLT10, NRSN2, ZDHHC1, STAT2, GFM1, GXYLT1, Q6ZP70, ANKRD36BP1, SLC5A12, KCNG3, KNSTRN, RRN3, SPATA6L, BST1, TMEM216, SATB2, DGAT2L6, H2AC14, ZC3H6, BBOF1, SPAG8, GJA10,
UBA5, CHIT1, SAMSN1, ECEL1, GPRASP2, CGRRF1, XPA, PWWP2A, MYL2, ASH2L, LINC01558, PTPN11, TMEM129, PDCD1LG2, HUWE1, GNG10, LRTM1, RINL, MBD3L3, LNPK, CFAP221, FHIP2B, WDR59, EPHB1, PDPK1,
GAB2, TIGAR, NKD2, CST9, BACE1, GTF2F2, FTSJ1, SRSF9, ZNF799, PIGL, SYNGAP1, MAPRE2, COMT, C2CD2L, WASHC2A, CPNE1, SEPHS2, PNMT, SLC35A2, COPS2, FZR1, FNBP1, CYP2R1, KASH5, NARF,
ADCYAP1R1, CCT2, DNTTIP2, EFCAB12, KPNA4, TMEM67, GNA11, TERT, PPIL3, TSFM, NDUFB9, VCPIP1, KCNA3, KIFC2, G6PC1, NUCB2, RADX, PLCXD2, GNB4, AEN, TRDN, CASTOR1, FAM3D, SPATC1, SPDYC,
APOLD1, RPL36A, MVK, SH3BP1, ZNF804B, FEM1C, DMRT1, LINGO4, MAU2, PGAM2, TARBP1, PHTF2, EXOSC4, BUB1B, KRT39, ADAT2, HOXA7, ZC3H3, RAB33A, GRK2, HERC4, S100A13, CCNB1IP1, CFAP100, CLTCL1,
THUMPD1, LAIR1, SART3, USB1, PMEL, HSPH1, RBL1, MAML2, TRIM66, DNPEP, DOP1A, C4orf51, USP21, MCF2L, ACSL3, CD69, MTFR2, PRIMPOL, NUP88, GRK4, TMEM78, PSG2, TRMT2B, APH1B, DENND10,
GAPVD1, IL36A, GPAA1, MYPN, MFSD6, SIGLEC1, ADAMTS19, MRPS7, SCIN, PRMT2IP, FYB1, PTP4A2, GP5, DUSP22, IGSF8, DDO, ASB13, COX11, SF3B2, STK3, CPAP, GOLM2, LGI3, RAP1GAP2, DEFB131A,
PTK2, CAST, GEMIN4, HEYL, MDP1, GJC3, SEC22A, MT1F, RAB28, DHRSX, PUDP, TTC9, RASL11B, POLM, ZKSCAN4, DYNLT3, THSD7B, P2RX6, MSR1, ZNF425, TXNDC12, SQSTM1, H4C2, SLC19A3, NEK11,
FBXO43, BLTP2, LIMS4, ANTXR2, OSBPL1A, PLEKHG5, ZFYVE19, RMND5B, H2AZ1, AGAP6, AGT, SPAG7, SCFD2, EME2, SPI1, CMYA5, RUNX2, NCKAP5, SHB, CRH, GLE1, LRRC59, YIPF6, AIRE, FEZ1,
RNPEPL1, SGMS1, PIP4P2, DOCK5, MPLKIP, NRG4, FLYWCH2, RPS14, PATL1, WDR77, ZNF563, CYP2W1, HGF, LTN1, KRT13, GLS2, KHDRBS1, RASL10B, RBSN, RPP21, PPP1R15B, LIMD2, MANBAL, VN1R1, KCNQ4,
EIF3E, HBQ1, KANSL1, NFAT5, CDKL1, NOLC1, ZNF468, TMEM65, GIGYF1, PDE4C, CYP3A4, SPNS1, IL17RB, SERPINA6, ACE, PPM1K, CLEC12A, RNF141, TUBB2A, SIGLEC7, MZF1, VMO1, EREG, LRRC3, KIF3A,
SLC25A14, MYBBP1A, LSR, ITIH3, ETV7, MED1, GSK3B, MRPS2, KLHL26, GDPD3, TIMM23B, FAM219A, PSMD5, MTIF2, TBC1D28, TCP10L3, CACNA2D4, KIN, NUGGC, GTF3C1, C2orf66, CCL4L1, BTN3A2, GALM, UCK2,
ARHGAP35, ABTB1, CSTF2, RBKS, CD3D, CELF6, HCFC1, ACSL5, CMSS1, EFNA5, ELOVL3, MRPL37, HAL, REC114, ERCC6L, AAK1, MDC1, SCGB1C1, GOLPH3L, JTB, RCE1, NAA80, DDC, OTOR, PIGZ,
PDHA2, ISCU, ERC2, TIMM10, SMG7, PRKAR2A, PUS10, DACT1, KDELR1, CHP1, FHIP2A, C6orf47, CD1D, BCAS3, ZNF773, RNASEK-C17orf49, CCDC3, PRELID1, MCM4, SYNGR1, ZER1, U2AF2, NADSYN1, NRN1L, ZNF549,
TFDP2, QRICH1, RTL6, F8A1, VPS39, ANO9, ALG2, COG6, PPP1R12A, OAS2, SLC30A5, ETV4, DCAF11, UQCC4, MRGPRX2, KLHL15, MX2, RNF115, KCNJ11, ATE1, ARHGAP10, AP3S2, R3HCC1L, COX8A, CCDC27,
OSBPL6, LRMDA, BCAP29, SNN, TEX44, PADI3, BMPER, HSPG2, SOWAHA, SLC11A1, CFAP95, SYNDIG1L, ATXN2, MRPL43, PTPRF, PIP, APOBR, PDGFA, THRSP, INSR, YWHAQ, H4C13, SCN4B, TSEN54, TSPAN6,
MTMR1, BLOC1S6, SLC16A4, CCDC85A, ANKRD13A, RIMOC1, KRT20, IQCJ, SEC61A2, TMED8, TRIM63, MET, GYPC, CCDC181, PFKFB3, CD300LD-AS1, ALDH1B1, AGMO, UBL5, HDAC8, SLC6A8, AKR1D1, CT83, TK1, MAPRE1,
YTHDC1, SLC2A13, DNAJB12, OXCT1, SUMO4, ZNF45, MYSM1, CNTD1, CARNMT1, ASAP3, CNIH4, TMEM121B, KCNG4, ITGAV, CSTA, E7EQL1, FAM186B, TXNRD3, PIWIL4, SLC8B1, CYB5D1, POM121L12, TMBIM6, ZFPL1, MIGA1,
HEXIM1, INTS6L, EBAG9, DSN1, GOLIM4, ZNF500, CHCHD7, CFAP161, AGPAT5, ALG10B, OLA1, ARHGAP45, GFUS, CNOT2, FAM89B, RAP1GDS1, FOSB, PKM, MRPS5, FGB, MRGPRF, MMP11, CCL8, ITGBL1, PKIG,
SMARCAL1, BTN2A2, GOLGA8F, STC1, TTC39C, NHERF1, OVGP1, FBP1, PIM3, FBRS, NLRP14, KLHL12, CTBP2, P2RY1, GP2, SLC25A45, CLK2, NKX2-3, SLC25A15, C18ORF21, SLC25A26, MRPL34, MTX1, PHF10, ANXA7,
TMEM9B, KCNK6, TMTC2, CITED4, MFAP3, PTBP1, ABCD2, TEX13A, RWDD4, MEGF6, SESTD1, MFAP3L, RUMY4, BBS2, CREBBP, H2BC10, ALDH16A1, NLE1, LINC01590, CYP3A5, SPMAP1, AGGF1, TRIB1, UST, ANGPTL6,
ANKS3, GABBR1, SH3RF1, PPP2CA, FCAMR, CAPRIN2, CBX8, ZNF365, PHF8, WWC3, FLYWCH1, ETV2, TLK1, C9, A4GNT, Q9H3B6, NPHP4, MYCBP, RCOR3, LRRC47, NHERF2, RGL1, KCNN4, TMEM190, SNRNP40,
MCEMP1, PARP9, PPP1R12B, SH3RF2, ANO5, DYRK4, FADS1, HAGHL, PLK5, SLC26A3, HMBS, MARCO, CFAP44, MYO5C, NFATC2IP, VPS37C, DYNLRB1, SCRIB, TM4SF4, INPP5F, OR6B2, STK33, ALDH9A1, DHX16, ZGRF1,
PPARD, CLUH, ZBTB46, PLAAT4, SLC38A5, UTRN, CEP85, DUOXA1, PPP1R11, TMPRSS3, NEUROG3, PIGT, CHRNB1, KIR3DL3, KTI12, C8orf82, ZNF23, PES1, ERAP1, SYT15, TMEM215, GOLGA8M, LLGL2, TREX1, USP24,
IQCH, SLC7A10, UBE2Q2, CUEDC2, TMPRSS5, IRAK2, ASIP, CFHR2, SPP1, FADS3, MINPP1, LOC100996643, NSMCE1, HNRNPL, CDKN2A, STXBP6, CLEC18A, PDRG1, DISC1, ZNF717, TMEM220, IL2RG, CCDC22, RTP4, CCDC74B,
MED29, SPEN, ERG, KHDC4, TP53I11, GPHRA, DNAJB9, RPL5, EPHA1, DEPP1, DRD1, TMEM184C, SV2C, THOC1, DPYSL3, PIK3AP1, UBE2C, SPINK4, NEK1, ZUP1, ATXN7, STARD8, CRYL1, SLC25A11, XDH,
USP28, EDRF1, IRF7, FAM135B, ESD, NXNL2, C1QA, RAB20, SYTL4, TRRAP, OPA1, FAM174C, MAST2, AOAH, PIK3C3, LRRC8D, FAM171A1, SRSF5, GRM2, DTNB, JAG1, DMBX1, RBM10, DBF4, ASF1B,
ILDR1, B3GNT1, HNF4A, CPXM1, PACSIN3, AL137798, TRIM60, CCNQ, C11orf68, LTBP4, STAC, EOLA1, ZNF124, ADAMTS10, MRPL38, TUT7, NOC4L, PLPBP, P2RY12, C6orf163, STK32B, DDX43, RAB27A, METTL17, CXCL13,
CHML, BRD1, PCDHB3, VKORC1L1, ORM1, CDC37L1, CAPN10, ZNF107, POMGNT1, MARVELD3, MAP7D1, TDRD7, RBM33, CRIPTO, TCEAL4, ZC3H11A, HSD17B7, ZCCHC7, GTPBP10, RFPL1, TPTE2, SPTBN5, FAM110C, TMEM259, FMN2,
EXOSC6, MINDY1, CYCS, EML3, SDHAF4, HOXC11, FAM111A, GLTPD2, P2RY6, KLHL23, PSG9, WDR88, TST, IL1A, LMLN, CHRNA1, ZNF235, PDHX, SUSD1, E2F5, MMACHC, TSPEAR, LARS2, CYREN, AMELY,
CDAN1, PSG8, GSKIP, PPP3CA, OR5A1, ELAVL3, CIC, AL583828, VSTM2A, GFI1B, PRKX, CIMAP1B, ZNF597, TRNT1, SPOP, IKZF5, CRYZL1, CYP7A1, ZGLP1, CHST3, SKIC3, CCDC18, CROT, ARB2A, FRA10AC1,
ATL2, UBIAD1, ACSF3, AP1S1, PTAR1, VIRMA, DMTF1, ZNF337, LYZL4, COX6B1, DMAC2L, NFAM1, TIGD5, SAMD15, ZNF676, SPANXC, DAB2IP, C11ORF48, KEAP1, JARID2, RNASE1, TOR1A, RANBP9, FOXP1, SERAC1,
ATG7, MYOM2, HP, PTPRQ, D6REZ9, KANK1, PRDX4, PNMA1, BTAF1, SELENOO, NCF4, HVCN1, SLC37A1, L3HYPDH, FAM216A, ZNF224, LRRC3B, TMEM235, CPT1A, HPCAL1, ME1, RNF5, CHAD, CYBC1, H2AP,
PDE4A, ENG, CCDC186, PRMT7, PCDH12, CSH2, PRKACA, MROH1, PCNA, FCRL2, LAMTOR2, MCAT, UGT1A7, CNBD1, PIGA, PLAC8, PSG3, CLTC, ITGB1, BPIFA3, SLCO1B1, MRPS31, ABHD17B, RAP1B, LOXL1,
SHROOM1, TMEM187, MICB, COA7, CAPZA2, SF3A1, CLDN1, ZWILCH, PGK2, ANKRD36, SCRN2, ACOD1, ZMIZ1, SRC, TAGAP, ARID2, PBXIP1, RBCK1, DCUN1D4, ABL1, GZMB, TRIML1, WAS, ACMSD, SPATA2,
IPO11, LMOD1, YPEL1, IBTK, PKP3, ARHGAP18, IER5L, CLDND2, ERICH5, GBA2, SMIM7, FBXO38, CCDC167, ZNF385A, ZBED4, DPAGT1, POLR2F, PTPRB, OOSP1, CLDN20, SNX25, RBM48, MYO18B, AKR1A1, TMEM51-AS2,
CHST14, ATF5, RABGGTB, KRI1, MYD88, P2RY2, RPL24, ARHGEF28, EVA1B, ARRB1, ANAPC2, PHKG2, TMEM102, GDF15, PCNX3, CHP2, SLC9A2, ATP10A, TGIF2, CCN1, CDH16, PPARGC1B, GRIPAP1, TMEM161A, OAZ2,
GGT6, CALD1, NEK8, SLC39A4, FRMD1, TBR1, OR1J1, POU2AF2, NLRP6, KLB, RNF181, TRIR, BRPF3, CALB2, CGB7, FOXK2, C2CD4A, ATP6V1A, DGLUCY, ARL4A, RPL28, PXDNL, RIPK2, FARSA, HPDL,
ZC3H10, CHAC1, CCPG1, LIN9, C2orf76, TMEM109, SLC66A1LP, PIF1, SLC2A11, JCAD, C1orf122, IL9R, NDUFAF6, SF3B4, LGALS2, ZMYM3, KLHL20, PLCXD1, TAX1BP1, DLGAP1, ZNF555, ZNF691, CTSH, HIGD2A, IL1RAPL1,
HSP90AA1, KLF1, ADH5, IFT25, POFUT1, CPNE8, CCR3, ZNF585B, EPB41L4A, ARIH2OS, ABCC4, TASOR2, RIPPLY2, ESYT1, FHOD1, NUP98, MAGOHB, SETD6, LOC100996584, VCX3B, REDIC1, PDZD4, HADHB, KCNAB1, ANAPC7,
ING3, ADAM33, NIF3L1, COPS7B, ITIH5, TGM5, SPON2, MLH3, WLS, DPP7, SNRPB, KAAG1, TBC1D9, AMPD2, PSMC3IP, DCUN1D2, HYCC2, SCX, NAMPT, DGCR6, AR, SHCBP1L, DUSP28, BIN3, VDAC3,
HECW2, SRRT, GSDMB, HEBP2, RFX5, GTF2A2, LARGE1, POGLUT3, NECTIN2, CIBAR1, SALL1, TMEM141, C6orf136, PRG4, ZNF135, ZNF43, APBB3, RAI2, DHRS7C, MRPL53, RBBP8, RPL38, SLC12A1, POLR2I, NCKAP1,
AMBN, LYRM1, FAM218A, BRCC3, SCGB2A2, APC2, SRPX2, C2CD3, FGD3, ZW10, CCNI2, C10orf95, RIMBP3C, DHRS7B, HMGB1, DYNC2I1, FUNDC1, CCDC78, POTEE, PAPSS2, KCNH5, FBLN1, RANBP17, CXCR6, HPSE,
FRMD5, TES, RALGPS2, PSTPIP1, COX6A1P2, LGALS3BP, MEF2D, NPLOC4, IL32, PGPEP1, WNT3, NKD1, ODR4, ADGRG6, UCP3, OAZ3, CNBP, COG7, RBM46, RPS28, WDR25, GTF3C6, ITGB8, JAZF1, EPN3,
PYGO2, TNFSF13B, KIAA1958, PALM2AKAP2, THAP5, NR1H4, GABRA2, GRAPL, CFHR5, ECE2, DEF8, CCRL2, LINC02089, NT5C3A, TMED10, BUD13, ORC4, WIPF1, POLQ, C8orf34, PTPRR, CNOT3, ZIC4, WFDC8, ZNF649,
ASRGL1, MRPL13, CEP295, MIPOL1, LPAR6, FAXDC2, BBS1, NRG1, SELENOM, LRP5, ERBIN, LRRC25, COMMD4, SLC45A4, HS3ST1, PGM2L1, SLC7A14, ODC1, RHEX, CLNS1A, USP46, PRRG4, ZNF583, PDCD6IP, MRTFB,
LTO1, LRRC58, TRAPPC6A, NIM1K, VBP1, RSPH1, C5AR1, APOOL, RHOB, METAP1D, ZNF436, RHO, MMP8, APC, TECPR2, STT3A, KCTD1, ZNF655, MLLT6, MANEA, GNAZ, RALGAPA1, FYN, ARSB, E7ENT1,
TMEM38B, KIFAP3, AZGP1, WBP11, NOBOX, KLRB1, PHYKPL, DDX39B, NIPSNAP2, GMPPA, UBL7, FGF8, SLC17A1, TNIP2, CFD, MIMS2, L3MBTL4, AP1S3, HERC2, MYO19, SLC35A5, DPY19L1, ANGPTL1, CACNG1, IFI16,
LRRC28, WDR27, DCBLD2, SOWAHB, DDX25, DUSP26, LY6S-AS1, LRRD1, DNAJC18, MAPK8IP3, HLA-DRA, BMP2K, CYP46A1, ALG10, SGSM2, TGFBRAP1, SPCS1, VPS36, NDUFC1, SUN5, C1orf216, ABCA10, SGCZ, EDN2, BTD,
MGAT5, SHQ1, GYG1, DYNLT5, NDUFAF1, RNPC3, POLR1B, SDF4, H0Y6Q5, SF3B1, ZNF577, MRPL58, SHANK3, CAPZA1, GREM2, XRN1, IRX5, PLEKHH1, NEDD4L, TPSD1, DLST, DPH1, TRIM11, CCDC170, GALE,
SV2A, CDC50A, LYRM4, KLC4, HNRNPA0, TDRD3, DHX37, PRXL2C, ZFTRAF1, HMGA2, TMEM196, CAMP, NSD1, C12orf60, MARCHF10, PSME2, ST3GAL5, GOLGA7, ARMC1, SLC2A10, OGFOD3, OBSL1, RBAK, PNRC2, R3HDM1,
CRACDL, COMMD6, KDM3B, KRTAP23-1, SPTAN1, GABRP, KRT84, RUVBL1, Q9P1D0, ATP6V0A1, GEM, AHCYL1, CCZ1B, FAM120A2P, ID3, DCAF8L1, RNF20, GFPT1, STK39, TLX3, JMJD6, C5, ADGRL1, LYPLA2, NTN4,
MYL6, UBE2D4, DBT, ZNF891, GNG5B, DERL3, ZMYND8, STYX, STAG3, BPGM, CCZ1, PTCD2, TCF7, APMAP, BEAN1, SNRPF, ZNF839, BAIAP2L2, RNF44, ARL11, TSTD2, SLC35F5, ALKAL2, FUBP3, PDLIM7,
C1orf94, ASB5, ZBTB10, FOXRED2, GPC6, PLAT, ZMYM6, MVB12A, EPHB4, LY9, CNKSR1, MTX3, KERA, ZNF837, IRF1, ZNF646, DEPDC4, LRRC73, B3GALNT1, CARMIL3, TSKU, ACOT12, EIF5, EXOC3L2, SCNN1B,
SACS, ZSWIM4, DOK1, FAM89A, ATF6, CBX7, INTS3, EHD3, MAGIX, ARPP21, ASTE1, GRM6, FMO2, SLC2A9, MNDA, Q86VG7, BLM, LILRA6, PCDHB10, B4DH84, RGPD2, HECTD2, TMCO4, CDYL2, ACAP1,
MAP2K4, RTP5, IFI27L2, TMEM258, CENPC, PFAS, FSTL4, CCL3, MAS1, FKBP14, UGGT1, PLAGL2, WDR3, INTS2, PLPPR1, KIF24, SETD7, ARHGAP1, HSD17B1, AVIL, CYSLTR2, ZFR, PGAP4, CCDC57, HTR6,
EPHX1, TACC1, CAV3, ANKRD20A4P, ZNF93, ARHGAP9, PXDN, MAP3K15, SPEF2, CLEC7A, C19orf47, NETO1, TTLL11, PHKG1, HMGCLL1, MSH6, RPS6KA1, GPT, ZNF322, PYCARD, TBX15, TMEM37, ILK, CATSPERB, ZNF420,
RAB33B, SLC24A1, WRN, CST3, DCPS, NAALADL2, RRP36, LRIF1, ATM, HSF2, NUSAP1
